Structure: subcutaneous fat
Species: Danio rerio
Database: Alliance of Genome Resources curated wild-type expression
Description: Adipose tissue between muscle and integument.
Identifier: ZFA:0005762
Parent terms: is a adipose tissue
Aspect: zebrafish anatomy

Genes expressed here (17):
- acaa1 (acetyl-CoA acyltransferase 1): (Adult, RT-PCR) PMID:35252813
- acaca (acetyl-CoA carboxylase alpha): (Adult, RT-PCR) PMID:35252813
- acadl (acyl-CoA dehydrogenase long chain): (Adult, RT-PCR) PMID:35252813
- acox1 (acyl-CoA oxidase 1, palmitoyl): (Adult, RT-PCR) PMID:35252813
- cebpa (CCAAT enhancer binding protein alpha): (Adult, RT-PCR) PMID:35252813
- cebpb (CCAAT enhancer binding protein beta): (Adult, RT-PCR) PMID:35252813
- cebpd (CCAAT enhancer binding protein delta): (Adult, RT-PCR) PMID:35252813
- fasn (fatty acid synthase): (Adult, RT-PCR) PMID:35252813
- lpin1a (lipin 1a): (Adult, RT-PCR) PMID:35252813
- pck1 (phosphoenolpyruvate carboxykinase 1 (soluble)): (Adult, RT-PCR) PMID:35252813
- phyh (phytanoyl-CoA 2-hydroxylase): (Adult, RT-PCR) PMID:35252813
- pparaa (peroxisome proliferator-activated receptor alpha a): (Adult, RT-PCR) PMID:35252813
- pparab (peroxisome proliferator-activated receptor alpha b): (Adult, RT-PCR) PMID:35252813
- pparg (peroxisome proliferator-activated receptor gamma): (Adult, RT-PCR) PMID:35252813
- scd (stearoyl-CoA desaturase (delta-9-desaturase)): (Adult, RT-PCR) PMID:35252813
- sfrp5 (secreted frizzled-related protein 5): (Adult, RT-PCR) PMID:35252813
- wnt10b (wingless-type MMTV integration site family, member 10b): (Adult, RT-PCR) PMID:35252813
